# cell cycle progression through the G2/M phase transition: delayed

Organism: Candida albicans SC5314
Source: Candida Genome Database phenotype annotations

Progression of cells from G2 phase to M phase of the mitotic cell cycle.

Genes whose perturbation gives this phenotype (2):
- SHP1 (protein phosphatase regulator): null, homozygous diploid, classical genetics PMID:22542681
- SLA2 (Sla2p): null, homozygous diploid, classical genetics, permissive temperature PMID:19778960
